Organism: Homo sapiens
Source: Harmonizome dataset GO Molecular Function Annotations 2025
Set type: molecular function
Association: gene-molecular function associations from curated gene annotations
Measurement: association by literature curation

Genes (8):
- NVL (nuclear VCP like)
- GTPBP4 (GTP binding protein 4)
- ZNF593 (zinc finger protein 593)
- AFG2B (AAA ATPase AFG2B)
- ZNF622 (zinc finger protein 622)
- CINP (cyclin dependent kinase 2 interacting protein)
- AFG2A (AAA ATPase AFG2A)
- TMA16 (translation machinery associated 16 homolog)

Gene set: preribosome binding
Link: http://amigo.geneontology.org/amigo/term/GO:1990275
